Organism: Homo sapiens
Source: Harmonizome dataset GeneRIF Biological Term Annotations
Set type: biological term
Association: gene-biological term associations from literature-supported statements describing functions of genes
Measurement: association by literature curation

Genes (312):
ABCA1, ABCA4, ABCB1, ABCG1, ACE, ACO1, ACP1, ACP5, ACVRL1, ADA, ADIPOQ, ADIPOR1, ADM, ADRB2, ADRB3, AGT, AGTR1, AHR, AHSG, ALOX5, ALPL, AMH, AOC3, APEX1, APOA5,
APOB, APOD, APOE, APP, AR, ARG2, ARMS2, ATP6AP2, BDNF, BIK, BMP4, C2, C3, C5, CACNG3, CAMK4, CANX, CAT, CCL17, CCL2, CCL22, CCL24, CCN2, CCNA1, CCR2,
CCR3, CCR5, CD28, CD36, CDKN2A, CETP, CFB, CFD, CFH, CFHR1, CFHR3, CFHR5, CFI, CFP, CHM, CLPTM1L, COL10A1, COL1A1, COL1A2, COMT, CRP, CRYAA, CRYBB1, CRYBB2, CRYGA,
CRYGD, CSF2, CST3, CX3CR1, CXCL1, CYP11B2, CYP19A1, CYP3A4, CYP46A1, DRD1, DRD2, DRD3, DRD4, DRD5, DUSP6, EDN1, EFEMP1, EGFR, ELN, ELOVL4, EPAS1, EPHA2, ERBB2, ERCC2, ERCC6,
ESR1, EZR, F3, F9, FADS1, FADS2, FAM53B, FBLN5, FHL1, FKBPL, FRK, FTL, GADD45A, GALK1, GAPDH, GAS6, GH1, GJA3, GJA8, GJB2, GLB1, GPX1, GRHL2, GRM7, GRN,
GSDME, GSK3B, GSN, GSTM1, GSTO2, GSTP1, GSTT1, GSTZ1, HFE, HIF1A, HMCN1, HMGB2, HMOX1, HMOX2, HP, HSD11B1, HSF4, HTRA1, ICAM1, IFNA1, IGF1, IGF1R, IGFBP3, IL12A, IL18,
IL27RA, IL33, IL6, IQGAP2, IREB2, ITGA9, KCNQ4, KDR, KEAP1, KL, KLC1, KLF5, LAMP2, LEP, LIM2, LIPC, LMNA, LOXL1, LPA, LRP2, LRP6, MAOB, MAPK1, MAPK3, MAPT,
MBP, MC4R, MCL1, MDM2, MFGE8, MGMT, MGST1, MIF, MIP, MIRLET7B, MLH1, MLXIPL, MMP13, MMP2, MMP3, MMP7, MMP9, MTHFR, MTOR, MUTYH, MVP, MYBPC3, MYOC, NAT2, NDRG2,
NFE2L2, NFKB1, NFKBIA, NLRP3, NOS2, NOS3, NOTCH2, NOTCH3, NOTCH4, NPPA, NQO1, NR1I2, NRG1, NUDT1, OGG1, OSBP2, PARK7, PDGFB, PER1, PER2, PER3, PINK1, PKM, PLEKHA1, POLD1,
PON1, PPARG, PPARGC1A, PPARGC1B, PRELP, PRKAA1, PRNP, PROK1, PRPH2, PSEN1, PSMB9, PSMD1, PTGS2, PTPN6, RAD51, RARB, RASSF1, RBBP4, RET, ROCK1, ROMO1, RORA, SAXO6, SCARB1, SCD,
SCN1A, SELE, SELL, SELP, SERPINF1, SERPING1, SHC1, SIRT1, SLC11A2, SLC16A12, SLC2A1, SLC6A3, SLC6A4, SNAI1, SNCA, SOCS3, SOD1, SOD2, SOST, SPP1, SUCNR1, SULT2A1, TARDBP, TDRD7, TDRP,
TEAD4, TERC, TERT, TF, TFR2, TGFB1, TGFBR1, TGM2, THBS1, THRA, TIMP2, TIMP3, TJP2, TLR2, TLR3, TLR4, TLR7, TNF, TNMD, TNXB, TOMM40, TP53, TPI1, TRA2B, TTR,
UCP1, UMOD, VCL, VDR, VEGFA, VLDLR, WNT4, WRN, XDH, XIAP, XRCC1, XRCC6

Gene set: agerelated
